HS38
Homo sapiens, Probes & Drugs

Targets (9):
- DAPK3 (death associated protein kinase 3): biochemical pActivity 6.56
- MYLK (myosin light chain kinase): biochemical pActivity 4.72
- IRAK4 (interleukin 1 receptor associated kinase 4): biochemical pActivity 5.85
- DYRK2 (dual specificity tyrosine phosphorylation regulated kinase 2): biochemical pActivity 5.74
- DAPK2 (death associated protein kinase 2): biochemical pActivity 7.1
- PIM2 (Pim-2 proto-oncogene, serine/threonine kinase): biochemical pActivity 6.68
- PIM1 (Pim-1 proto-oncogene, serine/threonine kinase): biochemical pActivity 5.53
- PIM3 (Pim-3 proto-oncogene, serine/threonine kinase): biochemical pActivity 6.7
- DAPK1 (death associated protein kinase 1): biochemical pActivity 6.61
